Organism: Homo sapiens
Source: Harmonizome dataset GeneRIF Biological Term Annotations
Set type: biological term
Association: gene-biological term associations from literature-supported statements describing functions of genes
Measurement: association by literature curation

Genes (7):
- ALK (ALK receptor tyrosine kinase)
- EGF (epidermal growth factor)
- PLCG1 (phospholipase C gamma 1)
- MAU2 (MAU2 sister chromatid cohesion factor)
- PRKCA (protein kinase C alpha)
- MMP2 (matrix metallopeptidase 2)
- MMP9 (matrix metallopeptidase 9)

Gene set: scc4
